Organism: Homo sapiens
Source: Rat Genome Database disease ontology annotations
Evidence codes: IAGP association of genotype and phenotype

Genes annotated directly (1):
- CFAP47 (cilia and flagella associated protein 47): IAGP from ClinVar; IAGP from OMIM; IAGP from ClinVar PMID:25741868

Disease: X-linked spermatogenic failure 3
A spermatogenic failure characterized by asthenoteratozoospermia with multiple morphologic abnormalities of the flagella that has material basis in hemizygous mutation in the CFAP47 gene on chromosome Xp21.1.
Identifier: DOID:0112274
Synonyms: SPGFX3
Parent terms: is a X-linked recessive disease; is a spermatogenic failure
